Organism: Homo sapiens
Source: GeneSigDB
Tissue: Prostate
Study organism: Human
Platform: Clontech_Atlas_13K
Source paper: PMID 12082018, table11

Genes (39):
- FOLH1 (folate hydrolase 1)
- GRSF1 (G-rich RNA sequence binding factor 1)
- RHOA (ras homolog family member A)
- FASTKD4 (FASTK mitochondrial RNA regulator 4)
- CDK2 (cyclin dependent kinase 2)
- LDHA (lactate dehydrogenase A)
- GSTO1 (glutathione S-transferase omega 1)
- CKS2 (CDC28 protein kinase regulatory subunit 2)
- PFDN5 (prefoldin subunit 5)
- ADD3 (adducin 3)
- TNFRSF1B (TNF receptor superfamily member 1B)
- STK39 (serine/threonine kinase 39)
- TGFB3 (transforming growth factor beta 3)
- RNASET2 (ribonuclease T2)
- CCNB1 (cyclin B1)
- RPL32 (ribosomal protein L32)
- RGS3 (regulator of G protein signaling 3)
- NME1 (NME/NM23 nucleoside diphosphate kinase 1)
- MIF (macrophage migration inhibitory factor)
- MYCN (MYCN proto-oncogene, bHLH transcription factor)
- RPS21 (ribosomal protein S21)
- RPS16 (ribosomal protein S16)
- MAP3K14 (mitogen-activated protein kinase kinase kinase 14)
- TSC22D1 (TSC22 domain family member 1)
- ADSL (adenylosuccinate lyase)
- COL6A2 (collagen type VI alpha 2 chain)
- HMGB2 (high mobility group box 2)
- PHB1 (prohibitin 1)
- ELK3 (ETS transcription factor ELK3)
- MARK3 (microtubule affinity regulating kinase 3)
- SRSF7 (serine and arginine rich splicing factor 7)
- GNAI1 (G protein subunit alpha i1)
- CCNH (cyclin H)
- ACVRL1 (activin A receptor like type 1)
- CDK4 (cyclin dependent kinase 4)
- RPL10 (ribosomal protein L10)
- IL10 (interleukin 10)
- SEMA4D (semaphorin 4D)
- GDF15 (growth differentiation factor 15)

Signature: Prostate_Karan02_42genes
Table I. Differentially expressed genes in androgen-sensitive (LNCaP-C33) and androgen-independent (LNCaP-C81) cells of LNCaP cell model identified by microarray analysis +ve number indicates up-regulation and the ?ve number indicates the down-regulation of the genes in androgen-independent  highly aggressive  late stage cells (LNCaP-C81) of the LNCaP cell model.
